# locomotory behavior

Organism: Homo sapiens
Source: Gene Ontology annotations
Aspect: biological process
Evidence codes: IBA biological aspect of ancestor; IEA electronic annotation; ISS sequence or structural similarity; NAS non-traceable author statement; TAS traceable author statement

The specific movement from place to place of an organism in response to external or internal stimuli. Locomotion of a whole organism in a manner dependent upon some combination of that organism's internal state and external conditions.

Genes annotated directly (10):
- C1QL1 (complement C1q like 1): involved in, NAS PMID:9878755
- NPY2R (neuropeptide Y receptor Y2): involved in, TAS PMID:9692752
- OPRK1 (opioid receptor kappa 1): involved in, ISS; IEA
- PTEN (phosphatase and tensin homolog): involved in, ISS PMID:16675393
- QRFP (pyroglutamylated RFamide peptide): involved in, ISS; IBA; IEA
- HPGDS (hematopoietic prostaglandin D synthase): involved in, TAS PMID:10781097
- PPP1R1B (protein phosphatase 1 regulatory inhibitor subunit 1B): involved in, IBA
- ANKH (ANKH inorganic pyrophosphate transport regulator): involved in, NAS PMID:10894769
- DRD2 (dopamine receptor D2): involved in, ISS; IEA
- RASD2 (RASD family member 2): involved in, ISS; IEA

Genes annotated directly: involved in, IEA (13):
- ABAT (4-aminobutyrate aminotransferase)
- ADORA2A (adenosine A2a receptor)
- AVP (arginine vasopressin)
- CNTN1 (contactin 1)
- DRD1 (dopamine receptor D1)
- GAL (galanin and GMAP prepropeptide)
- GRM1 (glutamate metabotropic receptor 1)
- GRM6 (glutamate metabotropic receptor 6)
- HTR2C (5-hydroxytryptamine receptor 2C)
- SLC1A1 (solute carrier family 1 member 1)
- SLC6A4 (solute carrier family 6 member 4)
- TMBIM4 (transmembrane BAX inhibitor motif containing 4)
- TUBA1A (tubulin alpha 1a)

Genes annotated directly: involved in, ISS (12):
- PEX13 (peroxisomal biogenesis factor 13)
- CHRNB2 (cholinergic receptor nicotinic beta 2 subunit)
- GPR52 (G protein-coupled receptor 52)
- DRD3 (dopamine receptor D3)
- ATP7A (ATPase copper transporting alpha)
- CHRNA3 (cholinergic receptor nicotinic alpha 3 subunit)
- STRN (striatin)
- ADCY8 (adenylate cyclase 8)
- APP (amyloid beta precursor protein)
- TH (tyrosine hydroxylase)
- SOD1 (superoxide dismutase 1)
- ABCA2 (ATP binding cassette subfamily A member 2)

Further genes annotated to more specific terms (42):
APOE ARRB2 ATP1A2 BACE1 BLOC1S5 BLOC1S6 BTBD9 CASP3 CIART CRBN CXCL12 DLG4 DMRT3 DRD4 EGR1 EN1 FOXA2 GDNF ID2 INPP5F KCND2 LRRK2 MC3R MTA1 NCOA2
NCOR1 NLGN2 NTF4 OTOP1 PAFAH1B1 PENK PLN PNOC PRKN PUM1 SEZ6 SEZ6L SEZ6L2 SLC30A4 TSC1 USP2 ZNF212

Identifier: GO:0007626
Synonyms: behavior via locomotion; locomotion in response to stimulus; locomotory behavioral response to stimulus; locomotory behaviour; locomotory behavioural response to stimulus
Parent terms: is a behavior
Child terms with annotated genes: adult locomotory behavior (22); locomotion involved in locomotory behavior (1); locomotory exploration behavior (10); swimming behavior (7); locomotor rhythm (11); walking behavior (4)
